positive regulation of oocyte maturation
Caenorhabditis elegans, Gene Ontology annotations

Any process that activates or increases the frequency, rate or extent of oocyte maturation.

Identifier: GO:1900195
Synonyms: up regulation of oocyte maturation; up-regulation of oocyte maturation; upregulation of oocyte maturation
Parent terms: is a regulation of oocyte maturation; is a positive regulation of cell maturation; is a positive regulation of reproductive process
Regulates: positively regulates oocyte maturation
Aspect: biological process
Evidence codes: IGI genetic interaction; IMP mutant phenotype

Genes annotated directly (6):
- fog-2 (F-box domain-containing protein): involved in, IMP PMID:25261697
- gsa-1 (Guanine nucleotide-binding protein G(s) subunit alpha): involved in, IMP PMID:25261697
- kin-1 (cAMP-dependent protein kinase catalytic subunit): involved in, IMP (occurs in gonadal sheath cell) PMID:22887816
- oma-1 (CCCH-type zinc finger protein oma-1): involved in, IGI with oma-2 PMID:25261697
- oma-2 (CCCH-type zinc finger protein oma-2): involved in, IGI with oma-1 PMID:25261697
- pam-1 (Puromycin-sensitive aminopeptidase): involved in, IMP PMID:12930831
